# negative regulation of transcription by RNA polymerase II (GO:0000122)

Organism: Danio rerio
Source: FishEnrichr library GO Biological Process GeneRIF Predicted zscore
Set type: genes predicted for the term from their co-expression with genes already linked to it

Genes (121):
- akap12b (A-kinase anchoring protein 12b)
- alcamb (activated leukocyte cell adhesion molecule b)
- apela (apelin receptor early endogenous ligand)
- arf1 (ARF GTPase 1)
- arf5 (ADP-ribosylation factor 5)
- asb11 (ankyrin repeat and SOCS box containing 11)
- bmp2b (bone morphogenetic protein 2b)
- bmp4 (bone morphogenetic protein 4)
- ccnd1 (cyclin D1)
- cdc25b (cell division cycle 25B)
- cdkn1ca (cyclin dependent kinase inhibitor 1Ca)
- cdx1a (caudal type homeobox 1a)
- cdx4 (caudal type homeobox 4)
- cenpw (centromere protein W)
- cers2b (ceramide synthase 2b)
- crabp2b (cellular retinoic acid binding protein 2, b)
- ctcf (CCCTC-binding factor (zinc finger protein))
- cyp26a1 (cytochrome P450 family 26 subfamily A member 1)
- ddx27 (DEAD-box helicase 27)
- ddx39ab (DExD-box helicase 39Ab)
- dhfr (dihydrofolate reductase)
- dhx16 (DEAH-box helicase 16)
- dkc1 (dyskerin pseudouridine synthase 1)
- dlc (deltaC)
- dld (deltaD)
- dpy30 (dpy-30 histone methyltransferase complex regulatory subunit)
- dvl2 (dishevelled segment polarity protein 2)
- efnb2b (ephrin B2b)
- eif4ebp3l (eukaryotic translation initiation factor 4E binding protein 3, like)
- elavl1a (ELAV like RNA binding protein 1a)
- esco2 (establishment of sister chromatid cohesion N-acetyltransferase 2)
- etv4 (ETS variant transcription factor 4)
- etv5b (ETS variant transcription factor 5b)
- ezh2 (enhancer of zeste 2 polycomb repressive complex 2 subunit)
- fbl (fibrillarin rRNA 2'-O-methyltransferase)
- fgf24 (fibroblast growth factor 24)
- fgf8a (fibroblast growth factor 8a)
- foxa3 (forkhead box A3)
- foxh1 (forkhead box H1)
- foxi1 (forkhead box i1)
- fzd7a (frizzled class receptor 7a)
- gar1 (GAR1 ribonucleoprotein)
- gata2a (GATA binding protein 2a)
- gata6 (GATA binding protein 6)
- gbx1 (gastrulation brain homeobox 1)
- gpc4 (glypican 4)
- gsc (goosecoid)
- hcfc1a (host cell factor C1a)
- hdac1 (histone deacetylase 1)
- her1 (hairy-related 1)
- her7 (hairy and enhancer of split related-7)
- her8a (hairy-related 8a)
- hes3 (hes family bHLH transcription factor 3)
- hes6 (hes family bHLH transcription factor 6)
- hspb1 (heat shock protein family B (small) member 1)
- id1 (inhibitor of DNA binding 1, HLH protein)
- irx7 (iroquois homeobox 7)
- kri1 (KRI1 homolog)
- lbr (lamin B receptor)
- leo1 (LEO1 component of Paf1/RNA polymerase II complex)
- lft1 (lefty1)
- meox1 (mesenchyme homeobox 1)
- metap2b (methionyl aminopeptidase 2b)
- msgn1 (mesogenin 1)
- myf5 (myogenic factor 5)
- ncaph (non-SMC condensin I complex, subunit H)
- nipblb (NIPBL cohesin loading factor b)
- nog1 (noggin 1)
- nolc1 (nucleolar and coiled-body phosphoprotein 1)
- nom1 (nucleolar protein with MIF4G domain 1)
- nop10 (NOP10 ribonucleoprotein homolog (yeast))
- nucleolin (nucleolin multifunctional protein)
- nxt2 (nuclear transport factor 2-like export factor 2)
- olig4 (oligodendrocyte transcription factor 4)
- otx2a (orthodenticle homeobox 2a)
- pbx4 (pre-B-cell leukemia transcription factor 4)
- pcna (proliferating cell nuclear antigen)
- pes1 (pescadillo ribosomal biogenesis factor 1)
- plrg1 (pleiotropic regulator 1)
- pou5f3 (POU domain, class 5, transcription factor 3)
- psenen (presenilin enhancer, gamma-secretase subunit)
- rac1a (Rac family small GTPase 1a)
- rap1aa (RAP1A, member of RAS oncogene family a)
- rarab (retinoic acid receptor, alpha b)
- ripply1 (ripply transcriptional repressor 1)
- ror2 (receptor tyrosine kinase-like orphan receptor 2)
- ruvbl1 (RuvB-like AAA ATPase 1)
- ruvbl2 (RuvB-like AAA ATPase 2)
- ryk (receptor like tyrosine kinase)
- sae1 (SUMO1 activating enzyme subunit 1)
- sall4 (spalt-like transcription factor 4)
- sec13 (SEC13 homolog, nuclear pore and COPII coat complex component)
- selenoh (selenoprotein H)
- sfrp1a (secreted frizzled-related protein 1a)
- slc16a1b (solute carrier family 16 member 1b)
- slc43a1a (solute carrier family 43 member 1a)
- smarca4a (SWI/SNF related BAF chromatin remodeling complex subunit ATPase 4a)
- smo (smoothened, frizzled class receptor)
- snai1a (snail family zinc finger 1a)
- snu13b (SNU13 homolog, small nuclear ribonucleoprotein b (U4/U6.U5))
- snw1 (SNW domain containing 1)
- sox11a (SRY-box transcription factor 11a)
- sox19a (SRY-box transcription factor 19a)
- sox3 (SRY-box transcription factor 3)
- sp5l (Sp5 transcription factor-like)
- ssrp1a (structure specific recognition protein 1a)
- stm (starmaker)
- tbx16 (T-box transcription factor 16)
- tbxta (T-box transcription factor Ta)
- tdgf1 (teratocarcinoma-derived growth factor 1)
- tp53 (tumor protein p53)
- ube2ia (ubiquitin-conjugating enzyme E2Ia)
- utp25 (UTP25 small subunit processor component)
- vangl2 (VANGL planar cell polarity protein 2)
- vox (ventral homeobox)
- vrtn (vertebrae development associated)
- wnt11 (wingless-type MMTV integration site family, member 11)
- wnt5b (wingless-type MMTV integration site family, member 5b)
- yap1 (Yes1 associated transcriptional regulator)
- ybx1 (Y box binding protein 1)
- znf703 (zinc finger protein 703)
